Organism: Rattus norvegicus
Source: Gene Ontology annotations
Aspect: biological process
Further genes annotated only to more specific terms: 1241
Evidence codes: IEA electronic annotation; ISO sequence orthology

Genes annotated directly (5):
- Fbxo7 (F-box protein 7): involved in, IEA; ISO
- Tshr (thyroid stimulating hormone receptor): acts upstream of or within, ISO
- Lrrk2 (leucine-rich repeat kinase 2): involved in, IEA; ISO
- Chrm1 (cholinergic receptor, muscarinic 1): acts upstream of or within, ISO | involved in, IEA
- Snca (synuclein alpha): acts upstream of or within, ISO

Genes annotated directly: involved in, IEA (11):
- Chrm4 (cholinergic receptor, muscarinic 4)
- Drd1 (dopamine receptor D1)
- Drd2 (dopamine receptor D2)
- Drd3 (dopamine receptor D3)
- Drd4 (dopamine receptor D4)
- Drd5 (dopamine receptor D5)
- Htr1d (5-hydroxytryptamine receptor 1D)
- Pik3cg (phosphatidylinositol-4,5-bisphosphate 3-kinase, catalytic subunit gamma)
- Pik3r2 (phosphoinositide-3-kinase regulatory subunit 2)
- Plxna1 (plexin A1)
- Plxna2 (plexin A2)

GO term: regulation of locomotion
Any process that modulates the frequency, rate or extent of locomotion of a cell or organism.
Identifier: GO:0040012
Parent terms: is a regulation of biological process
Regulates: regulates locomotion
Child terms with annotated genes: negative regulation of locomotion (429); positive regulation of locomotion (720); regulation of chemotaxis (234); regulation of locomotion involved in locomotory behavior (12); regulation of cell motility (1204)
